Pan-epithelial cell, Intestine, Colorectal Cancer
Mus musculus, CellMarker 2.0

Papers: The Origin and Contribution of Cancer-Associated Fibroblasts in Colorectal Carcinogenesis. Gastroenterology 2021 (PMID 34883119)
Tissue: Intestine
Condition: Colorectal Cancer

Marker genes (1):
- Epcam (epithelial cell adhesion molecule): experiment (PMID 34883119)
